Organism: Homo sapiens
Source: Harmonizome dataset DGIdb Drug Targets 2026
Set type: drug
Association: protein-drug associations by data aggregation and curation
Measurement: association by data aggregation

Genes (10):
PDE3B, PDE3A, PDE4A, PDE4C, PDE4B, PDE4D, ADORA2B, ADORA1, ADORA3, ADORA2A

Gene set: OXTRIPHYLLINE
Link: https://dgidb.org/results?searchType=drug&searchTerms=OXTRIPHYLLINE
